Organism: Macaca mulatta
Source: Gene Ontology annotations
Aspect: biological process
Evidence codes: IEA electronic annotation

Genes annotated directly (2):
- MALT1 (MALT1 paracaspase): involved in, IEA
- NXPE3 (neurexophilin and PC-esterase domain family member 3): involved in, IEA

Further genes annotated to more specific terms (4):
BRD2, EP300, IL23A, OPA1

GO term: positive regulation of T-helper 17 cell differentiation
Any process that activates or increases the frequency, rate or extent of T-helper 17 cell differentiation.
Identifier: GO:2000321
Parent terms: is a positive regulation of immune effector process; is a positive regulation of T-helper cell differentiation; is a positive regulation of T-helper 17 type immune response; is a regulation of T-helper 17 cell differentiation
Regulates: positively regulates T-helper 17 cell differentiation
Child terms with annotated genes: positive regulation of T-helper 17 cell lineage commitment (4)
